Organism: Rattus norvegicus
Source: Alliance of Genome Resources disease annotations
Evidence codes: IEA electronic annotation

Associated genes (1):
- Six6 (SIX homeobox 6): implicated via orthology, IEA based on SIX6 (Hsa)

Disease: optic disc anomalies with retinal and/or macular dystrophy
A microphthalmia that has material basis in homozygous mutation in the SIX6 gene on chromosome 14q23.
Identifier: DOID:0080635
Synonyms: COLOBOMATOUS OPTIC DISC-MACULAR ATROPHY-CHORIORETINOPATHY SYNDROME; ODRMD; SIX6-RELATED CONDITION
Parent terms: is a autosomal recessive disease; is a microphthalmia
